Organism: Arabidopsis thaliana
Source: miEAA, miRBase Seed family mature

microRNAs (1):
- ath-miR848

microRNA set: GACAUGG
